GO term: ion channel regulator activity
Species: Xenopus laevis
Database: Gene Ontology annotations
Description: Modulates the activity of a channel via direct interaction with it. A channel catalyzes energy-independent facilitated diffusion, mediated by passage of a solute through a transmembrane aqueous pore or channel.
Identifier: GO:0099106
Parent terms: is a channel regulator activity
Child terms with annotated genes: calcium channel regulator activity (3); ion channel inhibitor activity (3); potassium channel regulator activity (9); sodium channel regulator activity (8)
Aspect: molecular function
Evidence codes: IEA electronic annotation

Genes annotated directly: enables, IEA (6):
fxyd1.L fxyd1.S fxyd2.S fxyd6.L fxyd6.S fxyd7.S

Further genes annotated to more specific terms (20):
akt1.S, fgf13.L, fkbp1a.L, kcnab2.L, kcng2.L, kcng2.S, kcng3.L, kcng3.S, kcng4.L, kcng4.S, kcns1.L, nedd4l.L, nedd4l.S, scn1b.L, scn1b.S, scn3b.L, scn3b.S, stim1.L, stim2.S, tmem168.S
